microRNA set: GO0006590 thyroid hormone generation
Species: Homo sapiens
Database: miEAA, miRWalk GO mature

microRNAs (8):
hsa-miR-335-5p hsa-let-7f-5p hsa-miR-10a-5p hsa-miR-26b-5p hsa-miR-30c-5p hsa-miR-205-5p hsa-miR-125b-5p hsa-miR-96-5p
